# porphyrin-containing compound biosynthetic process

Organism: Mus musculus
Source: Gene Ontology annotations
Aspect: biological process
Evidence codes: IBA biological aspect of ancestor; IDA direct assay; IEA electronic annotation; IMP mutant phenotype; ISO sequence orthology; ISS sequence or structural similarity

The chemical reactions and pathways resulting in the formation of any member of a large group of derivatives or analogs of porphyrin. Porphyrin consists of a ring of four pyrrole nuclei linked each to the next at their alpha positions through a methine group.

Genes annotated directly (13):
- Slc11a2 (solute carrier family 11 (proton-coupled divalent metal ion transporters), member 2): acts upstream of or within, IMP PMID:658175
- Abcb6 (ATP-binding cassette, sub-family B member 6): involved in, IEA; ISO
- Cpox (coproporphyrinogen oxidase): involved in, IEA; ISO
- Ppox (protoporphyrinogen oxidase): involved in, IEA; ISS; ISO
- Uros (uroporphyrinogen III synthase): acts upstream of or within, IDA PMID:7607680
- Fech (ferrochelatase): acts upstream of or within, IMP PMID:12149233
- Hmbs (hydroxymethylbilane synthase): involved in, ISO; IEA
- Spta1 (spectrin alpha, erythrocytic 1): acts upstream of or within, IMP PMID:658175
- Rsad1 (radical S-adenosyl methionine domain containing 1): involved in, IEA; IBA
- Urod (uroporphyrinogen decarboxylase): involved in, IEA; ISO
- Ireb2 (iron responsive element binding protein 2): acts upstream of or within, IMP (occurs in erythrocyte; occurs in blood) PMID:15831703
- Sptb (spectrin beta, erythrocytic): acts upstream of or within, IMP (occurs in erythrocyte) PMID:658175
- Ank1 (ankyrin 1, erythroid): acts upstream of or within, IMP (occurs in erythrocyte) PMID:658175

Further genes annotated to more specific terms (15):
Cox15, Snx3, Alad, Tmem14c, Hnf1a, Cox10, Flvcr1, Hemgn, Pgrmc1, Abcb10, Alas1, Fxn, Alas2, Atp5if1, Abcg2

Identifier: GO:0006779
Parent terms: is a porphyrin-containing compound metabolic process; is a tetrapyrrole biosynthetic process
Child terms with annotated genes: uroporphyrinogen III biosynthetic process (1); heme biosynthetic process (22)
